# spermatogenic failure 28

Organism: Homo sapiens
Source: Rat Genome Database disease ontology annotations
Evidence codes: IAGP association of genotype and phenotype

A spermatogenic failure characterized by nonobstructive azoospermia and a Sertoli cell-only phenotype in testes that has material basis in homozygous or compound heterozygous mutation in the FANCM gene on chromosome 14q21.2.

Genes annotated directly (1):
- FANCM (FA complementation group M): IAGP from ClinVar; IAGP from OMIM; IAGP from ClinVar PMID:17289582; 4 more

Identifier: DOID:0111916
Synonyms: SPGF28
Parent terms: is a autosomal recessive disease; is a spermatogenic failure
